Organism: Mus musculus
Source: Alliance of Genome Resources curated wild-type expression
Aspect: anatomical structure

Genes expressed here (17):
- Amh (anti-Mullerian hormone): (TS28, RNA in situ) PMID:1782869
- Aurka (aurora kinase A): (TS28, RNA in situ) PMID:9205101
- Cfap161 (cilia and flagella associated protein 161): (TS28, RNA in situ) PMID:34172766
- Cyp51 (cytochrome P450, family 51): (TS28, immunohistochemistry) PMID:18937335
- Dnmt1 (DNA methyltransferase 1): (TS28, RNA in situ) PMID:9794235
- H3f3a (H3.3 histone A): (TS28, RNA in situ) PMID:9415489
- Hormad1 (HORMA domain containing 1): (TS28, RNA in situ) PMID:15567723
- Khdc1a (KH domain containing 1A): (TS28, immunohistochemistry) PMID:20668163
- Khdc1b (KH domain containing 1B): (TS28, immunohistochemistry) PMID:20668163
- Lbx2 (ladybird homeobox 2): (TS28, RNA in situ) PMID:20820887
- Lep (leptin): (TS28, immunohistochemistry) PMID:9464852
- Mageb4 (MAGE family member B4): (TS28, immunohistochemistry) PMID:10706124
- Nek6 (NIMA (never in mitosis gene a)-related expressed kinase 6): (TS28, RNA in situ) PMID:11744387
- Nek7 (NIMA (never in mitosis gene a)-related expressed kinase 7): (TS28, RNA in situ) PMID:11744387
- Pabpc1l (poly(A) binding protein, cytoplasmic 1-like): (TS28, immunohistochemistry) PMID:30302808
- Pdcd10 (programmed cell death 10): (TS28, immunohistochemistry) PMID:26386873
- Tgfbr3 (transforming growth factor, beta receptor III): (TS28, immunohistochemistry) PMID:18236212

Structure: ovary growing follicle
Identifier: EMAPA:35628
Parent terms: is a ovary follicle
